# Eye Movements

Organism: Homo sapiens
Source: Enrichr library PhenGenI Association 2021
Set type: genes mapped to variants associated with a trait
Resource: https://www.ncbi.nlm.nih.gov/gap/phegeni

Genes (77):
- UGT8 (UDP glycosyltransferase 8)
- IRX5 (iroquois homeobox 5)
- FYB2 (FYN binding protein 2)
- IRX6 (iroquois homeobox 6)
- SLC66A2 (solute carrier family 66 member 2)
- HSP90AB2P (heat shock protein 90 alpha family class B member 2, pseudogene)
- LINC00992 (long independently transcribed non-coding RNA 992)
- NLRP13 (NLR family pyrin domain containing 13)
- ADAM12 (ADAM metallopeptidase domain 12)
- SHH (sonic hedgehog signaling molecule)
- RNF32-DT (RNF32 divergent transcript)
- TRQ-TTG4-1 (tRNA-Gln (anticodon TTG) 4-1)
- RPL27AP6 (ribosomal protein L27a pseudogene 6)
- PID1 (phosphotyrosine interaction domain containing 1)
- SLC35G4 (solute carrier family 35 member G4)
- SH3TC2 (SH3 domain and tetratricopeptide repeats 2)
- TDRP (testis development related protein)
- DMRTA1 (DMRT like family A1)
- CCDC141 (coiled-coil domain containing 141)
- RNA5SP225 (RNA, 5S ribosomal pseudogene 225)
- BIN3 (bridging integrator 3)
- HSBP1L1 (heat shock factor binding protein 1 like 1)
- SMLR1 (small leucine rich protein 1)
- LINC00457 (long independently transcribed non-coding RNA 457)
- RNU6-36P (RNA, U6 small nuclear 36, pseudogene)
- TMEM200A (transmembrane protein 200A)
- RGPD4-DT (RGPD4 divergent transcript)
- LRRTM1 (leucine rich repeat transmembrane neuronal 1)
- MATN1 (matrilin 1)
- LOC730100
- PLEKHG7 (pleckstrin homology and RhoGEF domain containing G7)
- UTRN (utrophin)
- ANTXR2 (ANTXR cell adhesion molecule 2)
- ADRB2 (adrenoceptor beta 2)
- CACNA2D3 (calcium voltage-gated channel auxiliary subunit alpha2delta 3)
- RPSAP39 (ribosomal protein SA pseudogene 39)
- FARSBP1 (FARSB pseudogene 1)
- MTND4P25 (MT-ND4 pseudogene 25)
- CCND3 (cyclin D3)
- UBA52P6 (ubiquitin A-52 residue ribosomal protein fusion product 1 pseudogene 6)
- LOC101929211
- MIR135A2 (microRNA 135a-2)
- DMRT3 (doublesex and mab-3 related transcription factor 3)
- A2ML1 (alpha-2-macroglobulin like 1)
- DAO (D-amino acid oxidase)
- KRT18P42 (keratin 18 pseudogene 42)
- ARSJ (arylsulfatase family member J)
- KCNF1 (potassium voltage-gated channel modifier subfamily F member 1)
- RPL23AP28 (ribosomal protein L23a pseudogene 28)
- TMED10P2 (transmembrane p24 trafficking protein 10 pseudogene 2)
- PPP1R2P5 (protein phosphatase 1 regulatory inhibitor subunit 2 pseudogene 5)
- LRMDA (leucine rich melanocyte differentiation associated)
- GALNT18 (polypeptide N-acetylgalactosaminyltransferase 18)
- LOC102723557
- RNA5SP326 (RNA, 5S ribosomal pseudogene 326)
- PDIA6 (protein disulfide isomerase family A member 6)
- RNA5SP156 (RNA, 5S ribosomal pseudogene 156)
- TEX22 (testis expressed 22)
- CACNA1C (calcium voltage-gated channel subunit alpha1 C)
- MBOAT1 (membrane bound glycerophospholipid O-acyltransferase 1)
- MAN2A1 (mannosidase alpha class 2A member 1)
- PAX3 (paired box 3)
- CCAR2 (cell cycle and apoptosis regulator 2)
- PTPRU (protein tyrosine phosphatase receptor type U)
- CACNA1C-AS1 (CACNA1C antisense RNA 1)
- ERICH1 (glutamate rich 1)
- KRT18P59 (keratin 18 pseudogene 59)
- GATA2 (GATA binding protein 2)
- NLRP8 (NLR family pyrin domain containing 8)
- PKNOX2 (PBX/knotted 1 homeobox 2)
- TNFRSF10C (TNF receptor superfamily member 10c)
- CRACD (capping protein inhibiting regulator of actin dynamics)
- CFAP61 (cilia and flagella associated protein 61)
- WARS2P1 (tryptophanyl tRNA synthetase 2 pseudogene 1)
- MAPKAPK5P1 (MAPKAPK5 pseudogene 1)
- LINC01255 (long independently transcribed non-coding RNA 1255)
- CEACAM22P (CEA cell adhesion molecule 22, pseudogene)
